Compounds and their targets, Probes & Drugs
Organism: Homo sapiens

PD093239: SLC6A2 (cellular pActivity 6.21); SLC6A3 (cellular pActivity 7.03); SLC6A4 (cellular pActivity 5.34)
PD091800: SLC6A2 (cellular pActivity 6.26)
PD178807: SLC6A2 (cellular pActivity 6.28); SLC6A4 (cellular pActivity 6.01); HTR1A (cellular pActivity 7.51)
PD091798: SLC6A2 (cellular pActivity 6.29)
PD091810: SLC6A2 (cellular pActivity 6.3)
PD091820: SLC6A2 (cellular pActivity 6.31); SLC6A4 (cellular pActivity 5.92)
PD089363: SLC6A2 (cellular pActivity 6.36); HTR2A (cellular pActivity 7.62)
PD180343: SLC6A2 (cellular pActivity 6.37); SLC6A3 (cellular pActivity 6.17); SLC6A4 (cellular pActivity 5.68)
PD089672: SLC6A2 (cellular pActivity 6.41); SLC6A4 (cellular pActivity 6.1); SLC6A3 (cellular pActivity 6.52)
PD093247: SLC6A2 (cellular pActivity 6.44); SLC6A4 (cellular pActivity 5.33); SLC6A3 (cellular pActivity 6.75)
PD089538: SLC6A2 (cellular pActivity 6.48); HTR2A (cellular pActivity 6.26)
BENZTROPINE: SLC6A2 (cellular pActivity 6.5)
PD180831: SLC6A2 (cellular pActivity 6.52); SLC6A4 (cellular pActivity 8.4)
PD091808: SLC6A2 (cellular pActivity 6.53)
PD184128: SLC6A2 (cellular pActivity 6.57); SLC6A4 (cellular pActivity 5.97); SLC6A3 (cellular pActivity 5.61)
PD180342: SLC6A2 (cellular pActivity 6.6); SLC6A4 (cellular pActivity 6.57); SLC6A3 (cellular pActivity 6.44)
PD178914: SLC6A2 (cellular pActivity 6.63); SLC6A4 (cellular pActivity 5.91); SLC6A3 (cellular pActivity 7.12)
PD089353: SLC6A2 (cellular pActivity 6.67); HTR2A (cellular pActivity 7.32)
PD091824: SLC6A2 (cellular pActivity 6.7)
PD093255: SLC6A2 (cellular pActivity 6.7); SLC6A4 (cellular pActivity 5.38); SLC6A3 (cellular pActivity 7.43)
PD178408: SLC6A2 (cellular pActivity 6.7); SLC6A4 (cellular pActivity 7.43)
PD178998: SLC6A2 (cellular pActivity 6.92); SLC6A4 (cellular pActivity 6.62); SLC6A3 (cellular pActivity 7.3)
PD091822: SLC6A2 (cellular pActivity 6.94)
PD043928: SLC6A2 (cellular pActivity 6.98); SLC6A3 (cellular pActivity 7.38)
PD178802: SLC6A2 (cellular pActivity 6.98); SLC6A4 (cellular pActivity 7.77); HTR1A (cellular pActivity 6.94)
PD150644: SLC6A2 (cellular pActivity 7.04); SLC6A4 (cellular pActivity 5.56); SLC6A3 (cellular pActivity 7.21)
PD091826: SLC6A2 (cellular pActivity 7.12)
PD091828: SLC6A2 (cellular pActivity 7.14)
PD179769: SLC6A2 (cellular pActivity 7.14); SLC6A4 (cellular pActivity 7.06)
PD187108: SLC6A2 (cellular pActivity 7.16); SLC6A4 (cellular pActivity 6.18)
WAY-256805: SLC6A2 (cellular pActivity 7.2)
PD178808: SLC6A2 (cellular pActivity 7.27); SLC6A4 (cellular pActivity 8.03)
PD180773: SLC6A2 (cellular pActivity 7.33); SLC6A4 (cellular pActivity 6.49)
PD047295: SLC6A2 (cellular pActivity 7.39); SLC6A3 (cellular pActivity 7.23)
PD178762: SLC6A2 (cellular pActivity 7.41); SLC6A4 (cellular pActivity 7.85)
PD178803: SLC6A2 (cellular pActivity 7.46); SLC6A4 (cellular pActivity 7.82)
PD089390: SLC6A2 (cellular pActivity 7.52); SLC6A3 (cellular pActivity 5.39); SLC6A4 (cellular pActivity 8.1)
PD178442: SLC6A2 (cellular pActivity 7.62); SLC6A3 (cellular pActivity 6.13); SLC6A4 (cellular pActivity 8.52)
PD089416: SLC6A2 (cellular pActivity 7.8); SLC6A4 (cellular pActivity 7.89)
AMIFLAMINE: SLC6A2 (inhibitor)
